Disease: paranasal sinus benign neoplasm
Species: Rattus norvegicus
Database: Alliance of Genome Resources disease annotations
Identifier: DOID:1350
Parent terms: is a respiratory system benign neoplasm; is a Paranasal Sinus Neoplasms
Evidence codes: IEA electronic annotation

Associated genes (3):
- Anxa1 (annexin A1): marker via orthology, IEA based on ANXA1 (Hsa)
- Anxa2 (annexin A2): marker via orthology, IEA based on ANXA2 (Hsa)
- Tp53 (tumor protein p53): implicated via orthology, IEA based on TP53 (Hsa)
